Organism: Caenorhabditis elegans
Source: Alliance of Genome Resources disease annotations
Evidence codes: IEA electronic annotation

Associated genes (1):
- unc-26 (Synaptojanin): implicated via orthology, IEA based on SYNJ1 (Hsa), Synj1 (Mmu)

Disease: Parkinson's disease 20
An early-onset Parkinson disease that has material basis in homozygous mutation in the SYNJ1 gene on chromosome 21q22.
Identifier: DOID:0060898
Synonyms: early-onset Parkinson's disease 20; early-onset Parkinson disease 20; PARK20
Parent terms: is a autosomal recessive disease; is a early-onset Parkinson's disease
